Organism: Mus musculus
Source: miEAA, GO Annotations indirect mature

microRNAs (38):
- mmu-miR-101a-3p
- mmu-miR-101b-3p
- mmu-miR-129-5p
- mmu-miR-136-5p
- mmu-miR-144-3p
- mmu-miR-15a-5p
- mmu-miR-181a-5p
- mmu-miR-1931
- mmu-miR-1b-5p
- mmu-miR-200a-3p
- mmu-miR-200b-3p
- mmu-miR-218-5p
- mmu-miR-24-3p
- mmu-miR-26a-5p
- mmu-miR-297b-3p
- mmu-miR-301b-3p
- mmu-miR-329-3p
- mmu-miR-342-3p
- mmu-miR-362-3p
- mmu-miR-377-3p
- mmu-miR-425-5p
- mmu-miR-450b-5p
- mmu-miR-466a-3p
- mmu-miR-466b-3p
- mmu-miR-466c-3p
- mmu-miR-466d-3p
- mmu-miR-466e-3p
- mmu-miR-466f-3p
- mmu-miR-466h-3p
- mmu-miR-466i-3p
- mmu-miR-466m-3p
- mmu-miR-466o-3p
- mmu-miR-466p-3p
- mmu-miR-467g
- mmu-miR-5119
- mmu-miR-541-5p
- mmu-miR-7b-5p
- mmu-miR-9-5p

microRNA set: retrograde axonal transport (GO:0008090)
